Organism: Homo sapiens
Source: miEAA, miRBase Seed family mature

microRNAs (1):
hsa-miR-1295b-3p

microRNA set: AUAGGCC
